phosphatidylinositol 3-kinase complex, class IB
Canis lupus familiaris, Gene Ontology annotations

A class I phosphatidylinositol 3-kinase complex that possesses 1-phosphatidylinositol-4-phosphate 3-kinase activity; comprises a catalytic class IB phosphoinositide 3-kinase (PI3K) subunit and an associated regulatory subunit that is larger than, and unrelated to, the p85 proteins present in class IA complexes. Class IB PI3Ks are stimulated by G-proteins and do not interact with the SH2-domain containing adaptors that bind to Class IA PI3Ks.

Identifier: GO:0005944
Synonyms: 1-phosphatidylinositol-4-phosphate 3-kinase, class IB complex; class IB PI3K complex; phosphoinositide 3-kinase complex, class IB
Parent terms: is a phosphatidylinositol 3-kinase complex, class I
Aspect: cellular component
Evidence codes: IBA biological aspect of ancestor; IEA electronic annotation

Genes annotated directly (4):
- PIK3CA (phosphatidylinositol-4,5-bisphosphate 3-kinase catalytic subunit alpha): part of, IEA
- PIK3R6 (phosphoinositide-3-kinase regulatory subunit 6): part of, IEA
- PIK3R5 (phosphoinositide-3-kinase regulatory subunit 5): part of, IEA
- PIK3CG (phosphatidylinositol-4,5-bisphosphate 3-kinase catalytic subunit gamma): part of, IBA; IEA
